Organism: Homo sapiens
Source: miEAA, miRTarBase mature

microRNAs (6):
- hsa-let-7b-5p
- hsa-miR-1-3p
- hsa-miR-124-3p
- hsa-miR-148b-3p
- hsa-miR-26b-5p
- hsa-miR-9-5p

microRNA set: SYNE1
